Organism: Homo sapiens
Source: Rat Genome Database disease ontology annotations
Evidence codes: EXP inferred from experiment; IAGP association of genotype and phenotype

Genes annotated directly (1):
- ANKH (ANKH inorganic pyrophosphate transport regulator): EXP from CTD; IAGP from ClinVar; IAGP from OMIM; 3 more

Disease: autosomal dominant craniometaphyseal dysplasia
A craniometaphyseal dysplasia that has material basis in heterozygous mutation in the ANKH gene on chromosome 5p15.
Identifier: DOID:0080801
Synonyms: CMDD; CMDJ; CRANIOMETADIAPHYSEAL DYSPLASIA WORMIAN BONE TYPE; craniometaphyseal dysplasia, dominant type; craniometaphyseal dysplasia, Jackson type
Parent terms: is a autosomal dominant disease; is a craniometaphyseal dysplasia
